Organism: Homo sapiens
Source: Harmonizome dataset HuGE Navigator Gene-Phenotype Associations
Set type: phenotype
Association: gene-phenotype associations by automated GWAS curation
Measurement: genetic association by text-mining

Genes (30):
ANKK1, APOE, BDNF, CHRNA4, COMT, CREB1, DBH, DOK5, DRD2, DRD3, DRD4, DTNBP1, GPR85, HTR1A, HTR3A, MLH1, MSH2, NET1, NPY, NTRK3, OXTR, PCLO, PINK1, PRKN, PRNP,
RGS4, SLC6A3, SLC6A4, TOMM40, ZNF804A

Gene set: Pattern Recognition, Visual
